# CcpA-2 iModulon

Organism: Bacillus subtilis 168
Source: iModulonDB, dataset modulome
Method: independent component analysis of an RNA expression compendium
Expression variance explained: 0.84%

Member genes:
- glpQ (BSU_02130): glycerolphosphate diester phosphodiesterase [Energy production and conversion]
- glpT (BSU_02140): glycerol-3-phosphate permease [Carbohydrate transport and metabolism]
- gmuC (BSU_05830): glucomannan-specific lichenan-specific [[category|SW 1.2.2|PTS]], EIIC component [Carbohydrate transport and metabolism]
- gmuD (BSU_05840): phospho-beta-mannosidase
- gmuE (BSU_05860): mannose kinase [Carbohydrate transport and metabolism]
- gmuF (BSU_05870): mannose-6-P-isomerase [Carbohydrate transport and metabolism]
- gmuG (BSU_05880): beta-1,4-mannanase [Carbohydrate transport and metabolism]
- uxaC (BSU_12300): glucuronate isomerase (D-glucuronate, D-galacturonate) [Carbohydrate transport and metabolism]
- clpE (BSU_13700): AAA unfoldase, ATPase subunit of the [[protein|8C5B14FE5E03427F9A598C75D4081FA0D6696299]]-[[protein|CB06A70DE7462CEB7AF5D8C28943C878DD56DE1A]] protease [Post-translational modification, protein turnover, and chaperones]
- xylA (BSU_17600): xylose isomerase [Carbohydrate transport and metabolism]
- odhB (BSU_19360): 2-oxoglutarate dehydrogenase complex [Energy production and conversion]
- rbsR (BSU_35910): transcriptional repressor ([SW|LacI family]) [Transcription]
- rbsK (BSU_35920): ribokinase [Coenzyme transport and metabolism]
- rbsD (BSU_35930): ribose [SW|ABC transporter] (membrane protein) [Carbohydrate transport and metabolism]
- rbsA (BSU_35940): ribose [SW|ABC transporter] (ATP-binding protein) [Carbohydrate transport and metabolism]
- rbsC (BSU_35950): ribose ABC transporter (permease) [Carbohydrate transport and metabolism]
- rbsB (BSU_35960): ribose [SW|ABC transporter] (binding protein) [Carbohydrate transport and metabolism]
- ywsB (BSU_35970): unknown
- ywsA (BSU_35980): unknown [Function unknown]
- ywdA (BSU_38030): unknown
- ywbH (BSU_38320): holin-like protein [Function unknown]
- BSU_38495: hypothetical protein
- licH (BSU_38560): 6-phospho-beta-glucosidase [Carbohydrate transport and metabolism]
- licA (BSU_38570): lichenan-specific [[category|SW 1.2.2|PTS]], EIIA component [Carbohydrate transport and metabolism]
- licC (BSU_38580): lichenan-specific lichenan-specific [[category|SW 1.2.2|PTS]], EIIC component
- msmX (BSU_38810): multiple sugar [SW|ABC transporter ](ATP-binding protein)
- iolJ (BSU_39670): 2-deoxy-5-keto-gluconic acid-6-phosphate aldolase, formation of dihydroxyacetone phosphate and malonic semialdehyde (6th reaction) [Nucleotide transport and metabolism]
- iolI (BSU_39680): inosose isomerase, converts 2KMI to 1-keto-D-chiro-inositol [Carbohydrate transport and metabolism]
- iolH (BSU_39690): unknown [Carbohydrate transport and metabolism]
- iolG (BSU_39700): inositol 2-dehydrogenase [Function unknown]
- gntR (BSU_40050): transcriptional repressor of the gluconate operon [Transcription]
- bglA (BSU_40110): 6-phospho-beta-glucosidase)

Regulator: CcpA
Category: Carbon Metabolism
Overlap with the known regulon: precision 81%, recall 10%
